Organism: Homo sapiens
Source: Harmonizome dataset GDSC Cell Line Gene Expression Profiles
Set type: cell line
Association: gene-cell line associations by differential expression of gene across cell lines
Measurement: gene expression by microarray

High expression (143):
- IL1RAPL1 (interleukin 1 receptor accessory protein like 1)
- DNMBP (dynamin binding protein)
- VPS16 (VPS16 core subunit of CORVET and HOPS complexes)
- NSMF (NMDA receptor synaptonuclear signaling and neuronal migration factor)
- TSPAN5 (tetraspanin 5)
- PURA (purine rich element binding protein A)
- PPARD (peroxisome proliferator activated receptor delta)
- CACNA2D3 (calcium voltage-gated channel auxiliary subunit alpha2delta 3)
- MACF1 (microtubule actin crosslinking factor 1)
- PTPN1 (protein tyrosine phosphatase non-receptor type 1)
- PHF10 (PHD finger protein 10)
- PDE2A (phosphodiesterase 2A)
- NRBP1 (nuclear receptor binding protein 1)
- GFPT2 (glutamine--fructose-6-phosphate transaminase 2)
- TULP3 (TUB like protein 3)
- CORIN (corin, serine peptidase)
- MID1 (midline 1)
- PHC2 (polyhomeotic homolog 2)
- FGF20 (fibroblast growth factor 20)
- RARB (retinoic acid receptor beta)
- ADORA1 (adenosine A1 receptor)
- COL13A1 (collagen type XIII alpha 1 chain)
- KLHL27 (kelch like family member 27)
- SYNJ2 (synaptojanin 2)
- TLL2 (tolloid like 2)
- ASXL2 (ASXL transcriptional regulator 2)
- THOP1 (thimet oligopeptidase 1)
- ADAM17 (ADAM metallopeptidase domain 17)
- CDC42BPA (CDC42 binding protein kinase alpha)
- LIMA1 (LIM domain and actin binding 1)
- DUSP3 (dual specificity phosphatase 3)
- SLC1A5 (solute carrier family 1 member 5)
- EPHA4 (EPH receptor A4)
- BEAN1 (brain expressed associated with NEDD4 1)
- MAPK9 (mitogen-activated protein kinase 9)
- GNPDA1 (glucosamine-6-phosphate deaminase 1)
- CDC14B (cell division cycle 14B)
- SIK2 (salt inducible kinase 2)
- TM9SF3 (transmembrane 9 superfamily member 3)
- DCLK1 (doublecortin like kinase 1)
- BSDC1 (BSD domain containing 1)
- SFXN3 (sideroflexin 3)
- G3BP1 (G3BP stress granule assembly factor 1)
- MINDY1 (MINDY lysine 48 deubiquitinase 1)
- CD160 (CD160 molecule)
- XPA (XPA, DNA damage recognition and repair factor)
- OR7E19P (olfactory receptor family 7 subfamily E member 19 pseudogene)
- TIAM1 (TIAM Rac1 associated GEF 1)
- TRPV2 (transient receptor potential cation channel subfamily V member 2)
- SCML1 (Scm polycomb group protein like 1)
- HS1BP3 (HCLS1 binding protein 3)
- MYBPH (myosin binding protein H)
- PPFIBP1 (PPFIB scaffold protein 1)
- DIMT1 (DIM1 rRNA methyltransferase and ribosome maturation factor)
- GZMB (granzyme B)
- CDK17 (cyclin dependent kinase 17)
- DSTYK (dual serine/threonine and tyrosine protein kinase)
- LOC257152
- PPP1CB (protein phosphatase 1 catalytic subunit beta)
- EIF2B4 (eukaryotic translation initiation factor 2B subunit delta)
- LRTM1 (leucine rich repeat transmembrane protein 1)
- PRKAA2 (protein kinase AMP-activated catalytic subunit alpha 2)
- TSPAN14 (tetraspanin 14)
- FNDC4 (fibronectin type III domain containing 4)
- CCN4 (cellular communication network factor 4)
- KCMF1 (potassium channel modulatory factor 1)
- DAP (death associated protein)
- AHI1 (Abelson helper integration site 1)
- UAP1L1 (UDP-N-acetylglucosamine pyrophosphorylase 1 like 1)
- HOXA5 (homeobox A5)
- UCN (urocortin)
- PELO (pelota mRNA surveillance and ribosome rescue factor)
- PRKCQ (protein kinase C theta)
- IGFBP6 (insulin like growth factor binding protein 6)
- CHST11 (carbohydrate sulfotransferase 11)
- CRK (CRK proto-oncogene, adaptor protein)
- LGI2 (leucine rich repeat LGI family member 2)
- VIP (vasoactive intestinal peptide)
- CST1 (cystatin SN)
- NFAT5 (nuclear factor of activated T cells 5)
- ATP6V0A4 (ATPase H+ transporting V0 subunit a4)
- SLC35D2 (solute carrier family 35 member D2)
- ADAM19 (ADAM metallopeptidase domain 19)
- CSNK1A1 (casein kinase 1 alpha 1)
- MMS19 (MMS19 cytosolic iron-sulfur assembly component)
- SPR (sepiapterin reductase)
- FOXO3 (forkhead box O3)
- ADGRG2 (adhesion G protein-coupled receptor G2)
- PWP1 (PWP1 homolog, endonuclein)
- MAST4 (microtubule associated serine/threonine kinase family member 4)
- PNPO (pyridoxamine 5'-phosphate oxidase)
- ZNF432 (zinc finger protein 432)
- HOXB6 (homeobox B6)
- NTSR1 (neurotensin receptor 1)
- MAGEB3 (MAGE family member B3)
- PRKAR2A (protein kinase cAMP-dependent type II regulatory subunit alpha)
- ITPKA (inositol-trisphosphate 3-kinase A)
- METTL9 (methyltransferase 9, His-X-His N1(pi)-histidine)
- PRDM4 (PR/SET domain 4)
- NEBL (nebulette)
- PTCD3 (pentatricopeptide repeat domain 3)
- GPN1 (GPN-loop GTPase 1)
- GDF2 (growth differentiation factor 2)
- RECQL (RecQ like helicase)
- ASIC2 (acid sensing ion channel subunit 2)
- SPTB (spectrin beta, erythrocytic)
- PARP12 (poly(ADP-ribose) polymerase family member 12)
- NT5M (5',3'-nucleotidase, mitochondrial)
- MSH3 (mutS homolog 3)
- PIP5K1B (phosphatidylinositol-4-phosphate 5-kinase type 1 beta)
- FEZ2 (fasciculation and elongation protein zeta 2)
- F12 (coagulation factor XII)
- HARS2 (histidyl-tRNA synthetase 2, mitochondrial)
- RPP25 (ribonuclease P/MRP subunit p25)
- PTMS (parathymosin)
- GAD1 (glutamate decarboxylase 1)
- PDLIM3 (PDZ and LIM domain 3)
- HOXA4 (homeobox A4)
- RASAL2 (RAS protein activator like 2)
- MMP14 (matrix metallopeptidase 14)
- TRIO (trio Rho guanine nucleotide exchange factor)
- ZBTB20 (zinc finger and BTB domain containing 20)
- SPOCK1 (SPARC (osteonectin), cwcv and kazal like domains proteoglycan 1)
- KRT35 (keratin 35)
- TRIM23 (tripartite motif containing 23)
- INSRR (insulin receptor related receptor)
- RTEL1 (regulator of telomere elongation helicase 1)
- CST4 (cystatin S)
- ELK3 (ETS transcription factor ELK3)
- CNNM1 (cyclin and CBS domain divalent metal cation transport mediator 1)
- ATG12 (autophagy related 12)
- ZNF638 (zinc finger protein 638)
- CLK4 (CDC like kinase 4)
- FBXO11 (F-box protein 11)
- IFT22 (intraflagellar transport 22)
- RPL26L1 (ribosomal protein L26 like 1)
- SNX9 (sorting nexin 9)
- SLCO1B1 (solute carrier organic anion transporter family member 1B1)
- NAV3 (neuron navigator 3)
- ATM (ATM serine/threonine kinase)
- NR2F2 (nuclear receptor subfamily 2 group F member 2)
- ASB4 (ankyrin repeat and SOCS box containing 4)
- ZNF175 (zinc finger protein 175)

Low expression (107):
NIPSNAP1 MYH14 POSTN ME2 MC4R PUS7L FMOD PDZRN4 YWHAH KCNJ14 FBXL12 DIAPH3 INPP4A MEX3C TM6SF1 ZNF274 CD81 NIPAL3 SPTBN2 MED24 PTPN6 DHX16 CYP2J2 SMAD4 DNAI7
ZNF747 NPY4R PDIA2 UCP1 TUBA3C ADGRV1 MDFIC NF2 NDUFAB1 ZFHX4 IVL SERPINA7 SETD6 CD4 SH3TC1 CARD14 RANBP1 SMARCB1 PCDHGC3 NEDD9 AP1B1 DNAI4 IL1RAP DNAH3 IL2RG
EYA3 APBA1 KIF13B H1-4 GRPR AIFM1 MTNR1A MFAP5 GNRHR MEF2C TBX1 CYLC2 MRS2 CYP19A1 PRND SPICE1 DHRS1 NELL1 SLC6A4 CHML RGSL1 IFI44 TDP2 ANKHD1 IFNA2
GJB3 CASP10 GRB14 CUBN TRPM2 HNF4A TM4SF20 COPG2IT1 SNU13 DCSTAMP RAP2C PTPRR E2F2 IL24 RAPSN CALR TFPT ZNF85 HPR GFOD3P ADAMTS13 SLC25A5 CLDN8 TNFRSF11A KLHL11
PRKCB PRO2964 IL1RAPL2 PLA2G4A ECH1 GSTA3 CHIA

Gene set: SW1573
